# resistance to chemicals: decreased (ethanol) (part 2 of 3)

Organism: Saccharomyces cerevisiae S288C
Source: Saccharomyces Genome Database phenotype annotations

Genes whose perturbation gives this phenotype, continued:
- PRS3: null, systematic mutation set PMID:19633105
- SMD1: null, heterozygous diploid, systematic mutation set PMID:14718172
- RGA1: null, systematic mutation set PMID:19054128
- CLA4: null, systematic mutation set PMID:19054128
- YCL007C: null, systematic mutation set PMID:19633105
- KRE6: null, systematic mutation set PMID:19633105
- RPL11B: null, systematic mutation set PMID:19054128
- DEP1: null, systematic mutation set PMID:19638689
- OCH1 (initiation-specific alpha-1,6-mannosyltransferase): null, systematic mutation set PMID:19638689
- COX14: null, systematic mutation set PMID:19054128
- MET30: null, heterozygous diploid, systematic mutation set PMID:14718172
- GET2: null, homozygous diploid, systematic mutation set, YPD, moderate growth defect PMID:16729036; null, homozygous diploid, systematic mutation set PMID:16879425
- SEC28: null, systematic mutation set PMID:19638689
- SLT2: null, systematic mutation set PMID:16598687; null, homozygous diploid, systematic mutation set PMID:16879425; null, systematic mutation set PMID:19633105
- CMK1: null, heterozygous diploid, systematic mutation set PMID:14718172
- DPB4 (DNA polymerase epsilon noncatalytic subunit): null, systematic mutation set PMID:19054128
- LST8: null, systematic mutation set PMID:19633105
- COX12: null, systematic mutation set PMID:19054128
- MST1: overexpression, systematic mutation set, exacerbates toxicity PMID:27693355
- TPK1: null, systematic mutation set PMID:19054128
- MSS51: null, systematic mutation set PMID:19054128
- WSC3: null, systematic mutation set PMID:19054128
- PEP4: null, classical genetics, pretreated with 5% (v/v) ethanol, decreased acquisition of ethanol tolerance PMID:20855568; null, classical genetics, basal resistance strongly decreased relative to wildtype PMID:20855568
- PDC6: null, heterozygous diploid, systematic mutation set PMID:14718172
- PFK2: null, systematic mutation set PMID:19638689
- ALD3: null, classical genetics PMID:21437883
- PAC11: null, systematic mutation set PMID:19054128
- PRO1: null, systematic mutation set PMID:19054128; null, classical genetics PMID:19734662
- LAP2: null, systematic mutation set PMID:19054128
- PDR8: overexpression, systematic mutation set, exacerbates toxicity PMID:27693355
- VPH1: null, systematic mutation set PMID:16598687; null, systematic mutation set PMID:19054128
- BCS1: null, systematic mutation set PMID:19054128
- YDR491C: null, systematic mutation set PMID:19054128
- YGL235W: null, systematic mutation set PMID:19633105
- VPS34: null, classical genetics PMID:11523784; null, systematic mutation set PMID:16598687; null, systematic mutation set PMID:19638689
- MRPS8 (mitochondrial 37S ribosomal protein uS8m MRPS8): null, systematic mutation set PMID:19054128
- RTT102: null, heterozygous diploid, systematic mutation set PMID:14718172
- ULP1: conditional, classical genetics, permissive temperature (30°C) PMID:36720466
- VPS60: null, systematic mutation set PMID:19054128
- STP22: null, homozygous diploid, systematic mutation set, YPD, strong growth defect PMID:16729036; null, homozygous diploid, systematic mutation set PMID:16879425; null, systematic mutation set PMID:19054128; 2 more
- MDS3: null, systematic mutation set PMID:19054128
- YBL053W: null, systematic mutation set PMID:19054128
- YML094C-A: null, homozygous diploid, systematic mutation set, YPD, moderate growth defect PMID:16729036; null, homozygous diploid, systematic mutation set PMID:16879425
- YME1: null, homozygous diploid, systematic mutation set, YPD, moderate growth defect PMID:16729036; null, homozygous diploid, systematic mutation set PMID:16879425
- RRG7: null, systematic mutation set PMID:19054128
- DID2: null, systematic mutation set PMID:19054128
- RIP1: null, systematic mutation set PMID:19054128
- VPS24: null, systematic mutation set PMID:16598687; null, systematic mutation set PMID:19054128; null, systematic mutation set PMID:19638689
- GTR1 (Rag GTPase GTR1): null, homozygous diploid, systematic mutation set PMID:16879425; null, systematic mutation set PMID:19633105
- VMA3: null, homozygous diploid, systematic mutation set PMID:16879425; null, systematic mutation set PMID:19633105; null, systematic mutation set PMID:26994074
- SUT468: null, classical genetics, YPD PMID:33493158
- YJR018W: null, systematic mutation set PMID:19633105
- GPC1: null, heterozygous diploid, systematic mutation set PMID:14718172
- AGP2: null, systematic mutation set PMID:19633105
- PTC6: null, systematic mutation set PMID:19054128
- IMP1: null, systematic mutation set PMID:19054128
- SCO1: null, systematic mutation set PMID:19638689
- SWM1: null, systematic mutation set PMID:19054128; null, systematic mutation set PMID:19633105
- RSM22: null, systematic mutation set PMID:19054128
- PET123: null, systematic mutation set PMID:19054128
- GIM5 (Gim5p): null, systematic mutation set PMID:16598687; null, homozygous diploid, systematic mutation set PMID:16879425; null, systematic mutation set PMID:19638689
- YPR123C: null, systematic mutation set PMID:19054128
- YDL118W: null, systematic mutation set PMID:19054128
- HNT3: null, homozygous diploid, systematic mutation set PMID:16879425; null, systematic mutation set PMID:19054128
- ARO5: null, systematic mutation set PMID:19054128
- CWC25: null, heterozygous diploid, systematic mutation set PMID:19633105
- NAB2: overexpression, systematic mutation set, exacerbates toxicity PMID:27693355
- RQC1 (Rqc1p): null, heterozygous diploid, systematic mutation set PMID:14718172
- RTF1: null, systematic mutation set PMID:19633105
- YPR099C: null, systematic mutation set PMID:19054128; null, systematic mutation set PMID:19633105
- MRN1: overexpression, systematic mutation set, exacerbates toxicity PMID:27693355
- ROX3: null, homozygous diploid, systematic mutation set, YPD, moderate growth defect PMID:16729036
- SHS1: null, homozygous diploid, systematic mutation set PMID:16879425; null, systematic mutation set PMID:19633105
- SAC6: null, homozygous diploid, systematic mutation set PMID:16879425; null, systematic mutation set PMID:19638689; null, systematic mutation set PMID:19633105
- RIM9: null, systematic mutation set PMID:19054128
- RPL20B: null, systematic mutation set PMID:19054128
- MFB1: null, systematic mutation set PMID:19054128
- SNU56: null, heterozygous diploid, systematic mutation set PMID:14718172
- MEF2: null, systematic mutation set PMID:19054128
- AIM22 (putative lipoate--protein ligase): null, systematic mutation set PMID:19054128
- SLM4: null, homozygous diploid, systematic mutation set, YPD, moderate growth defect PMID:16729036; null, systematic mutation set PMID:19054128; null, systematic mutation set PMID:19633105
- MDM30: null, homozygous diploid, systematic mutation set PMID:16879425; null, systematic mutation set PMID:19638689
- ARO1: null, systematic mutation set PMID:19054128
- MRPL37: null, systematic mutation set PMID:19054128
- ARP8: null, systematic mutation set PMID:19633105
- SIT4: null, systematic mutation set PMID:16598687; null, systematic mutation set PMID:19638689; null, systematic mutation set PMID:19633105
- FZO1: null, homozygous diploid, systematic mutation set, YPD, moderate growth defect PMID:16729036; null, homozygous diploid, systematic mutation set PMID:16879425; null, systematic mutation set PMID:19633105
- SLG1: null, systematic mutation set PMID:16598687; null, homozygous diploid, systematic mutation set PMID:16879425; null, systematic mutation set PMID:19054128; 2 more
- HSP26: null, systematic mutation set PMID:19054128
- GCN3: null, systematic mutation set PMID:19054128
- NUP133 (Nup133p): null, homozygous diploid, systematic mutation set PMID:16879425
- FYV8: null, homozygous diploid, systematic mutation set PMID:16879425
- HDA2: null, systematic mutation set PMID:19633105
- GGC1: null, systematic mutation set PMID:19054128
- RRD1: null, systematic mutation set PMID:19633105
- MOG1: null, systematic mutation set PMID:19054128
- STE12: overexpression, systematic mutation set, exacerbates toxicity PMID:27693355
- SUT035 (ncRNA): null, classical genetics, YPD PMID:33493158
- MET8: overexpression, systematic mutation set, exacerbates toxicity PMID:27693355
- PIB2: null, systematic mutation set PMID:19054128
- MNL2: overexpression, systematic mutation set, exacerbates toxicity PMID:27693355
- RRT12: null, systematic mutation set PMID:19054128
- YOR331C: null, systematic mutation set PMID:19054128; null, systematic mutation set PMID:19633105
- NPR1: overexpression, systematic mutation set, exacerbates toxicity PMID:27693355
- FDO1: null, systematic mutation set PMID:19054128
- YKE2: null, systematic mutation set PMID:19638689
- PRM5: null, systematic mutation set PMID:19633105
- CSE2: null, systematic mutation set PMID:19633105
- TFA2: null, heterozygous diploid, systematic mutation set PMID:14718172
- TRS33: null, homozygous diploid, systematic mutation set PMID:16879425; null, systematic mutation set PMID:19054128; null, systematic mutation set PMID:19638689; 1 more
- VPS30: null, systematic mutation set PMID:16598687; null, systematic mutation set PMID:19054128
- PEX2: null, systematic mutation set PMID:19633105
- PUN1: null, systematic mutation set PMID:19633105
- NMD5: null, classical genetics PMID:17020589
- MRPL22: null, systematic mutation set PMID:19054128
- OPI9: null, systematic mutation set PMID:19633105
- QCR7 (ubiquinol--cytochrome-c reductase subunit 7): null, systematic mutation set PMID:19054128
- SPF1: null, homozygous diploid, systematic mutation set, YPD, moderate growth defect PMID:16729036; null, systematic mutation set PMID:19638689
- PPZ1: overexpression, systematic mutation set, exacerbates toxicity PMID:27693355
- YMR326C: null, systematic mutation set PMID:19633105
- SED4: null, systematic mutation set PMID:19054128
- HTS1: null, heterozygous diploid, systematic mutation set PMID:19633105
- VAM3: null, systematic mutation set PMID:19054128; null, systematic mutation set PMID:19638689
- COA1: null, systematic mutation set PMID:19054128
- TRS65: null, systematic mutation set PMID:19054128
- SUT532: null, classical genetics, YPD PMID:33493158
- SND2 (Snd2p): null, systematic mutation set PMID:19054128
- MON2: null, systematic mutation set PMID:19633105
- MID2 (Mid2p): null, homozygous diploid, systematic mutation set PMID:16879425
- SRB2: null, homozygous diploid, systematic mutation set, YPD, strong growth defect PMID:16729036; null, homozygous diploid, systematic mutation set PMID:16879425; null, systematic mutation set PMID:19633105
- ADE2: null, systematic mutation set PMID:19054128
- BNI4: null, systematic mutation set PMID:19054128
- BUD27: null, homozygous diploid, systematic mutation set PMID:16879425; null, systematic mutation set PMID:19638689; null, systematic mutation set PMID:19633105
- YBL083C: null, systematic mutation set PMID:19054128
- TAF14: null, homozygous diploid, systematic mutation set, YPD, moderate growth defect PMID:16729036; null, homozygous diploid, systematic mutation set PMID:16879425; null, systematic mutation set PMID:19638689
- PEX15: null, systematic mutation set PMID:19054128
- RAI1 (decapping nuclease): null, classical genetics, inability to grow in the presence of 5% and 12% ethanol PMID:33139726
- ALG5: null, systematic mutation set PMID:19054128
- NAT1: null, homozygous diploid, systematic mutation set, YPD, moderate growth defect PMID:16729036; null, homozygous diploid, systematic mutation set PMID:16879425; null, systematic mutation set PMID:19633105
- GET1: null, systematic mutation set PMID:19054128; null, systematic mutation set PMID:19633105
- ELO1: null, classical genetics, pretreated with 5% (v/v) ethanol, decreased acquisition of ethanol tolerance PMID:20855568
- PEP3: null, systematic mutation set PMID:19638689; null, systematic mutation set PMID:19633105
- RMD5: null, systematic mutation set PMID:19054128
- PRE9: null, homozygous diploid, systematic mutation set PMID:16879425
- PEX1: null, systematic mutation set PMID:19054128; null, systematic mutation set PMID:19633105
- MFT1: null, homozygous diploid, systematic mutation set, YPD, moderate growth defect PMID:16729036; null, homozygous diploid, systematic mutation set PMID:16879425; null, systematic mutation set PMID:19638689
- TOM5: null, systematic mutation set PMID:19638689; null, systematic mutation set PMID:19633105
- SRN2: null, systematic mutation set PMID:19054128
- PET117: null, systematic mutation set PMID:19054128
- PET112: null, systematic mutation set PMID:19633105
- IKI3 (Elongator subunit IKI3): null, homozygous diploid, systematic mutation set PMID:16879425
- TRP3: null, systematic mutation set PMID:19054128
- CBP2: null, systematic mutation set PMID:19054128
- VAM6: null, systematic mutation set PMID:16598687
- MRPS28: null, systematic mutation set PMID:19054128
- COX10: null, systematic mutation set PMID:19054128
- YIL141W: null, systematic mutation set PMID:19633105
- NDE1: null, systematic mutation set PMID:19633105
- CAF16 (putative ATP-binding cassette family ATPase CAF16): null, homozygous diploid, systematic mutation set PMID:16879425; null, systematic mutation set PMID:19633105
- LPD1: null, homozygous diploid, systematic mutation set, YPD, moderate growth defect PMID:16729036
- BMH1: null, systematic mutation set PMID:19054128
- TOR1: null, systematic mutation set PMID:19054128
- HSP30: null, classical genetics PMID:21437883
- SLK19: overexpression, systematic mutation set, exacerbates toxicity PMID:27693355
- HAC1 (transcription factor HAC1): null, systematic mutation set PMID:19054128
- PTH1: null, systematic mutation set PMID:19054128
- NUP100: null, systematic mutation set PMID:19054128
- TDA3: null, systematic mutation set PMID:19054128
- PEX12: null, systematic mutation set PMID:19054128; null, systematic mutation set PMID:19633105
- GPH1: null, systematic mutation set PMID:19633105; null, classical genetics PMID:21437883
- YDR274C: null, systematic mutation set PMID:19054128
- YMR304C-A: null, heterozygous diploid, systematic mutation set PMID:14718172
- YKL118W: null, homozygous diploid, systematic mutation set PMID:16879425
- DSS1: null, systematic mutation set PMID:19054128
- CTP1: null, systematic mutation set PMID:19054128
- PEX4 (E2 ubiquitin-protein ligase peroxin 4): null, systematic mutation set PMID:19054128; null, systematic mutation set PMID:19633105
- ATG40: null, heterozygous diploid, systematic mutation set PMID:14718172
- SUT1 (Sut1p): overexpression, systematic mutation set, exacerbates toxicity PMID:27693355
- FCY22: null, systematic mutation set PMID:19054128
- AIM17: null, classical genetics PMID:21437883
- SNF6 (Snf6p): null, systematic mutation set PMID:19633105
- VMA13: null, homozygous diploid, systematic mutation set PMID:16879425; null, systematic mutation set PMID:19633105
- ISN1: null, systematic mutation set PMID:19054128
- GLY1: null, systematic mutation set PMID:19054128; null, systematic mutation set PMID:19633105
- YNL235C: null, systematic mutation set PMID:19054128
- MLH1: null, heterozygous diploid, systematic mutation set PMID:14718172
- MSS2: null, systematic mutation set PMID:19054128
- YBL062W: null, systematic mutation set PMID:19054128
- MRPL7 (mitochondrial 54S ribosomal protein uL5m MRPL7): null, systematic mutation set PMID:19054128
- SLA2 (Sla2p): null, systematic mutation set PMID:19638689
- SWI4: null, systematic mutation set PMID:16598687; null, systematic mutation set PMID:19054128
- WHI2: null, systematic mutation set PMID:19633105
- YPL199C (Smr domain-containing protein): null, heterozygous diploid, systematic mutation set PMID:14718172
- MRPS12: null, homozygous diploid, systematic mutation set, YPD, moderate growth defect PMID:16729036; null, systematic mutation set PMID:19633105
- CYT2: null, systematic mutation set PMID:19054128
- BEM1: null, homozygous diploid, systematic mutation set PMID:16879425; null, systematic mutation set PMID:19633105
- MDY2: null, systematic mutation set PMID:19054128
- AEP2 (Aep2p): null, systematic mutation set PMID:19054128
- DOM34: null, systematic mutation set PMID:19054128
- ERG2: null, systematic mutation set PMID:19054128; null, systematic mutation set PMID:19633105
- TKL1: null, systematic mutation set PMID:19054128
- COX7: null, systematic mutation set PMID:19054128
- FUM1: null, heterozygous diploid, systematic mutation set PMID:14718172
- TUF1: null, systematic mutation set PMID:19054128
- KAP123 (karyopherin KAP123): null, systematic mutation set PMID:19054128
- VPS65: null, homozygous diploid, systematic mutation set PMID:16879425; null, systematic mutation set PMID:19638689
- RIC1: null, systematic mutation set PMID:19054128; null, systematic mutation set PMID:19633105
- VMA6: null, homozygous diploid, systematic mutation set PMID:16879425; null, systematic mutation set PMID:19054128; null, systematic mutation set PMID:19638689
- NGR1: overexpression, systematic mutation set, exacerbates toxicity PMID:27693355
- YIL032C: null, heterozygous diploid, systematic mutation set PMID:14718172
- TPM1: null, homozygous diploid, systematic mutation set PMID:16879425; null, systematic mutation set PMID:19054128
- OCT1: null, systematic mutation set PMID:19054128
- MRM2: null, systematic mutation set PMID:19054128
- GDH1: null, systematic mutation set PMID:19054128
- ECM33: null, systematic mutation set PMID:19054128
- MMS2: null, heterozygous diploid, systematic mutation set PMID:14718172
- NRP1: null, systematic mutation set PMID:19633105
- VMA21: null, homozygous diploid, systematic mutation set PMID:16879425; null, systematic mutation set PMID:19638689; null, systematic mutation set PMID:19633105
- KGD1: null, systematic mutation set PMID:19054128
- MRPL13 (mitochondrial 54S ribosomal protein mL50 MRPL13): null, systematic mutation set PMID:19054128
- ELP2: null, homozygous diploid, systematic mutation set PMID:16879425
- YML009W-B: null, systematic mutation set PMID:19054128
- LDB19: null, systematic mutation set PMID:19054128
- COQ1: null, systematic mutation set PMID:19054128
- IMG2: null, systematic mutation set PMID:19054128; null, systematic mutation set PMID:19633105
- COX9: null, systematic mutation set PMID:19054128
- IRR1: null, heterozygous diploid, systematic mutation set PMID:19633105
- DDI2: null, systematic mutation set PMID:19054128
- EAF7: null, systematic mutation set PMID:19054128
- SIN3: null, systematic mutation set PMID:16598687; null, systematic mutation set PMID:19638689
- QCR9: null, systematic mutation set PMID:19054128
- YEL045C: null, systematic mutation set PMID:19633105
- EDE1: null, classical genetics, pretreated with 5% (v/v) ethanol, decreased acquisition of ethanol tolerance PMID:20855568
- SWF1: null, systematic mutation set PMID:19054128
- KTI12: null, homozygous diploid, systematic mutation set PMID:16879425
- SLX9 (Slx9p): null, systematic mutation set PMID:19054128
- PLC1 (phosphatidylinositol phospholipase C): null, systematic mutation set PMID:16598687
- YDR433W: null, homozygous diploid, systematic mutation set PMID:16879425; null, systematic mutation set PMID:19633105
- PFU1: overexpression, systematic mutation set, exacerbates toxicity PMID:27693355
- YOX1: overexpression, systematic mutation set, exacerbates toxicity PMID:27693355
- BUB1: null, homozygous diploid, systematic mutation set, YPD, moderate growth defect PMID:16729036; null, homozygous diploid, systematic mutation set PMID:16879425; null, systematic mutation set PMID:19638689
- RSC2: null, homozygous diploid, systematic mutation set PMID:16879425; null, systematic mutation set PMID:19638689
- BEM2 (GTPase-activating protein BEM2): null, classical genetics PMID:11523784; null, systematic mutation set PMID:16598687; null, systematic mutation set PMID:19633105
- SQS1: null, systematic mutation set PMID:19054128
- SPT10: null, systematic mutation set PMID:19638689
- ATG15 (triglyceride lipase ATG15): null, systematic mutation set PMID:19054128
- DMA1: overexpression, systematic mutation set, exacerbates toxicity PMID:27693355
- YTA12: null, systematic mutation set PMID:19054128
- YGR182C: null, homozygous diploid, systematic mutation set, YPD, moderate growth defect PMID:16729036
- MIP6: overexpression, systematic mutation set, exacerbates toxicity PMID:27693355
- MTF1: null, systematic mutation set PMID:19054128; null, systematic mutation set PMID:19633105
- RNR2: null, heterozygous diploid, systematic mutation set PMID:19633105
- YPL150W: null, systematic mutation set PMID:19054128
- MNN11: null, systematic mutation set PMID:19638689
- PAU5: null, heterozygous diploid, systematic mutation set PMID:14718172
- CCM1 (Ccm1p): null, systematic mutation set PMID:19054128
- VAC14: null, systematic mutation set PMID:16598687; null, homozygous diploid, systematic mutation set, YPD, moderate growth defect PMID:16729036; null, homozygous diploid, systematic mutation set PMID:16879425; 1 more
- AKR1: null, homozygous diploid, systematic mutation set, YPD, strong growth defect PMID:16729036; null, homozygous diploid, systematic mutation set PMID:16879425; null, systematic mutation set PMID:19638689; 1 more
- RRP3: null, heterozygous diploid, systematic mutation set PMID:19633105
- ARG82: null, homozygous diploid, systematic mutation set PMID:16879425
- YAF9: null, systematic mutation set PMID:19054128
- GIP4: overexpression, systematic mutation set, exacerbates toxicity PMID:27693355
- PRT1 (translation initiation factor eIF3 core subunit b): null, heterozygous diploid, systematic mutation set PMID:14718172
- MSS116: null, systematic mutation set PMID:19054128
- HIM1: null, systematic mutation set PMID:19054128
- GYP1: null, systematic mutation set PMID:19054128
- BCK1: null, homozygous diploid, systematic mutation set PMID:16879425
- ANP1: null, systematic mutation set PMID:19633105
- SNC2: null, heterozygous diploid, systematic mutation set PMID:14718172
- NUP188: null, systematic mutation set PMID:19054128
- IWR1: null, systematic mutation set PMID:19633105
- URE2: overexpression, systematic mutation set, exacerbates toxicity PMID:27693355
- PRO2: null, systematic mutation set PMID:19054128
- RNR4: null, systematic mutation set PMID:19633105
- SPT7: null, systematic mutation set PMID:16598687
- IFM1 (translation initiation factor 2): null, systematic mutation set PMID:19054128
- LIF1: null, heterozygous diploid, systematic mutation set PMID:14718172
- MRP2: null, systematic mutation set PMID:19633105
- RPS23A: null, heterozygous diploid, systematic mutation set PMID:14718172
- ATP7: null, systematic mutation set PMID:19054128
- MBF1: null, systematic mutation set PMID:19054128
- PDR18: null, classical genetics PMID:22839110
- MRPS17: null, systematic mutation set PMID:19054128
- ROY1: null, heterozygous diploid, systematic mutation set PMID:14718172
- MRX1: null, systematic mutation set PMID:19638689
- NUF2: null, heterozygous diploid, systematic mutation set PMID:14718172
- SKN7: null, systematic mutation set PMID:19633105; overexpression, systematic mutation set, exacerbates toxicity PMID:27693355
- DRS2: null, systematic mutation set PMID:19638689
- COX11 (Cox11p): null, systematic mutation set PMID:19054128
- YCR025C: null, systematic mutation set PMID:19054128
- IGD1: null, classical genetics PMID:21437883
- SWI6: null, systematic mutation set PMID:19633105
- SKI6: overexpression, systematic mutation set, exacerbates toxicity PMID:27693355
- DSF1: overexpression, systematic mutation set, exacerbates toxicity PMID:27693355
- IRC20: null, heterozygous diploid, systematic mutation set PMID:14718172
- VMA1: null, homozygous diploid, systematic mutation set PMID:16879425
- RPL35A: null, systematic mutation set PMID:19054128
- HAP4: null, systematic mutation set PMID:19054128
- AFT1: null, systematic mutation set PMID:19638689; overexpression, systematic mutation set, exacerbates toxicity PMID:27693355
- ASM4: null, systematic mutation set PMID:19054128; overexpression, systematic mutation set, exacerbates toxicity PMID:27693355
- SNF2: null, homozygous diploid, systematic mutation set, YPD, moderate growth defect PMID:16729036
- PTR2: null, systematic mutation set PMID:19054128
- ADE1 (phosphoribosylaminoimidazolesuccinocarboxamide synthase): null, systematic mutation set PMID:19054128; null, systematic mutation set PMID:19633105
- SKO1: null, systematic mutation set PMID:19054128
- GPX1: null, classical genetics PMID:17387467
- ELO3: null, systematic mutation set PMID:16598687; null, systematic mutation set PMID:19638689
- PHO80: null, systematic mutation set PMID:19638689
- SRL3: overexpression, systematic mutation set, exacerbates toxicity PMID:27693355
- COX19: null, systematic mutation set PMID:19054128; null, systematic mutation set PMID:19633105
- MPE1 (cleavage polyadenylation factor subunit MPE1): null, heterozygous diploid, systematic mutation set PMID:19633105
- SMP1: overexpression, systematic mutation set, exacerbates toxicity PMID:27693355
- RSM18: null, systematic mutation set PMID:19054128
- MSD1: null, systematic mutation set PMID:19054128; null, systematic mutation set PMID:19638689
- SSQ1 (Hsp70 family ATPase SSQ1): null, systematic mutation set PMID:19633105
- YOR318C: null, systematic mutation set PMID:19054128

Parent terms: is a resistance to chemicals: decreased
